GO term: precatalytic spliceosome
Species: Bos taurus
Database: Gene Ontology annotations
Description: A spliceosomal complex that is formed by the recruitment of a preassembled U5-containing tri-snRNP to the prespliceosome. Although all 5 snRNPs are present, the precatalytic spliceosome is catalytically inactive. The precatalytic spliceosome includes many proteins in addition to those found in the associated snRNPs.
Identifier: GO:0071011
Parent terms: is a spliceosomal complex
Child terms with annotated genes: U2-type precatalytic spliceosome (34); U12-type precatalytic spliceosome (17)
Aspect: cellular component
Evidence codes: IBA biological aspect of ancestor; IEA electronic annotation

Genes annotated directly (1):
- PRPF4 (pre-mRNA splicing tri-snRNP complex factor PRPF4): part of, IEA; IBA

Genes annotated directly: part of, IBA (16):
A0A3Q1LQK3 G5E5I0 LOC107132556 LOC112442676 LSM3 LSM8 PAAF1 PRPF38B RBMX2 SF3B4 SMU1 SNRNP35 SNRPD1 SNRPE SNRPG SNU13

Genes annotated directly: part of, IEA (13):
- DDX23 (DEAD-box helicase 23)
- EFTUD2 (elongation factor Tu GTP binding domain containing 2)
- LSM4 (LSM4 homolog, U6 small nuclear RNA and mRNA degradation associated)
- LSM7 (LSM7 homolog, U6 small nuclear RNA and mRNA degradation associated)
- PRPF31 (pre-mRNA processing factor 31)
- SF3A1 (splicing factor 3a subunit 1)
- SF3A2 (splicing factor 3a subunit 2)
- SF3B3 (splicing factor 3b subunit 3)
- SNRNP200 (small nuclear ribonucleoprotein U5 subunit 200)
- SNRNP40 (small nuclear ribonucleoprotein U5 subunit 40)
- SNRPA (small nuclear ribonucleoprotein polypeptide A)
- SNRPB (small nuclear ribonucleoprotein polypeptides B and B1)
- SNRPB2 (small nuclear ribonucleoprotein polypeptide B2)

Genes annotated directly: part of, IBA; IEA (6):
PRPF38A, SART1, SF3B2, SF3B5, SNRNP70, SNRPD2

Further genes annotated to more specific terms (15):
BUD13, CENATAC, CWC27, DHX16, LSM5, MAGOHB, MFAP1, PDCD7, PRPF6, RNF113A, SCNM1, SNIP1, SNRNP48, SNRPF, WBP4
